Organism: Mus musculus
Source: RegNetwork

Targets (172):
1700006J14Rik, 4930503E14Rik, 4933439C10Rik, Ajap1, Akirin2, Ammecr1, Ammecr1l, Ar, Arfgef2, Arfip1, Arsb, Atp2b2, BC037034, Bcl11b, Bdnf, Bmper, Brms1l, Btnl1, Cask, Cbln1, Ccdc28a, Ccnd2, Cdc5l, Ceacam1, Cebpb,
Cfap263, Chmp5, Clasp2, Clpx, Cmpk2, Cnot6l, Col11a1, Coro2a, Cxcl3, Dcaf10, Ddr1, Dlx1, Dr1, E130308A19Rik, Eef2k, Efnb1, Eif2s3x, Eif4ebp3, Elavl1, Eml6, Epc1, Flna, Foxp1, Fry, Fubp3,
Fzd5, Gap43, Garem1, Gm1587, Gtse1, Hand2, Hey1, Hmgb3, Hnrnpdl, Hoxd10, Il15, Ilf3, Ints3, Itsn1, Kalrn, Klhl29, Kremen1, Krtap3-3, Larp4, Lbh, Lin52, Lin54, Lnpep, Lrif1, Lrp8,
Lrrc8a, Lsm5, Luc7l2, Lurap1l, Maco1, Man2a2, Map3k12, Mapre2, Mapre3, Marchf1, Med21, Mgp, Mid2, Mkrn3, Morf4l1, Morf4l2, Mta1, Mtap, Mxi1, Myct1, Ndst1, Necab3, Nedd8, Neurl4, Nfe2l2,
Nfia, Nr5a2, Nrcam, Nrp2, Nuf2, Osbpl11, Ott, Oxsr1, Patz1, Peg10, Phc2, Pias2, Plac1, Plcd1, Plekhb2, Plpp3, Plpp4, Polr3f, Pou2f1, Ppt2, Psg18, Pspc1, Qrich1, Ralgapa1, Ramac,
Rbpj, Rexo2, Rfx3, Riok3, Rnd3, Rnf139, Rps6ka1, Rtn4, Saraf, Scamp3, Scnn1a, Sec24b, Senp6, Setd3, Slc12a5, Slc12a6, Slc16a2, Smim10l2a, Socs2, Sowaha, Spcs2, St8sia1, Stk26, Strip1, Sumo1,
Supt16, Tacc2, Taf5, Tcam1, Tjp1, Tlx3, Tmem163, Tmod2, Tomm20, Tor1aip2, Trpc5, Uaca, Uba2, Ube2c, Vegfb, Wiz, Zbtb4, Zcchc24, Zfp207, Zfp462, Zfp655, Zmat3

Regulator: mmu-miR-191-5p
